# PDPK1 (3-phosphoinositide dependent protein kinase 1)

Organism: Homo sapiens
Source: KEA3, PhosphoNetworks.rawKSI library
Content: substrates found on protein microarrays (PhosphoNetworks)

Substrates (164):
ZHX1, COPS6, PKM, EXOSC1, UBE2I, UHMK1, SRSF2, ZC3H7A, EIF4B, HDLBP, PCBD1, NECAB1, RAG2, CSRP3, OTUD7B, PLG, PBX2, RABL3, ASAP3, XPA, MEOX1, SSBP4, MBNL3, TSC22D3, XRCC4,
RBM17, MIS18BP1, EXOSC7, MAPK12, R3HDM2, PHF1, EIF4H, SRRM3, TBC1D22A, CRIP2, ERCC6L, LIG1, ZMYM3, BCL3, SRA1, KCNIP2, GPBP1, TK1, OLIG3, UBXN1, NCBP2, MDM2, RCHY1, EIF4A3, NEUROD1,
NOC2L, GPBP1L1, MDM4, POLD4, HSPA2, GCLC, POP7, PINX1, XPO1, HLCS, PIR, RNF114, ABI2, MPP1, PCNP, KHNYN, CNOT6, EIF4ENIF1, LAS1L, MT-CO1, ZAP70, TSC22D4, SMAD4, ACAP2, EEF1D,
CSDE1, FHL1, CENPS, SNRNP70, CSRP1, PQBP1, UTP18, LRRFIP1, BMX, MCM7, FAM110D, ZNF784, ARHGAP20, EIF2AK2, SARS1, ETV7, ASCC1, NUP35, MAGEB6, RAB18, PAXBP1, RBPMS, HNRNPH3, NCAPG, SLC4A1AP,
TCEAL6, ELMOD3, PPP1R13L, CTBP1, TPI1, UBE2A, DAZAP1, RPA1, KHDRBS2, HAGH, EXOSC3, GATA3, DDX4, MYRF, TIA1, PDCD2, NUP133, ASPSCR1, WDR45B, CTTN, SSX2, MAPK7, SOX10, TRIP10, PRKAR1A,
SNUPN, DUT, MTA1, HIRIP3, VHL, FIP1L1, CHGB, FGR, ZSCAN21, PLCD4, LZTFL1, TFPT, CD99L2, NOL7, YWHAH, MLX, TERF2IP, SMAD7, TDP2, EIF2B5, PDS5A, ASAP2, HNRNPK, NIPBL, ZBTB44,
TBC1D10B, SHC3, PDLIM5, NUDT3, UBE2V2, SSX3, HHAT, ORC4, UBE2N, ZNF428, DSE, CSDC2, FLT1, PPIE
